Organism: Homo sapiens
Source: DGIdb

Targets (7):
- EHMT2 (euchromatic histone lysine methyltransferase 2): DTC
- KAT2A (lysine acetyltransferase 2A): DTC
- MAPT (microtubule associated protein tau): DTC
- POLK (DNA polymerase kappa): DTC
- RECQL (RecQ like helicase): DTC
- SMN1 (survival of motor neuron 1, telomeric): DTC
- SMN2 (survival of motor neuron 2, centromeric): DTC

Compound: HOE-33342
